ZNF843 (zinc finger protein 843)
Homo sapiens, ChEA3 tissue library, lung

Content: genes co-expressed with the factor in samples of this tissue

Co-expressed genes (300):
KCNG4 RP11-386I23.1 FRRS1L PRR19 CYP1A2 AC110926.4 ZNF345 SLC12A3 TPTE2P2 OR7D2 ZNF556 LMX1B ZNF793 CATSPERB RNFT2 FAM221A TYRO3 DISP2 SNX19P1 NIBAN3 RP11-231P20.2 RASGRP3 RP1L1 MCF2L2 TRIM73
NPFFR1 TFR2 EFCAB11 CA5A NANOG RIMS2 PLEKHD1 SLC17A2 PIGL HINFP ZNF674 CFAP107 TP53AIP1 C2orf81 RPS6KA5 VSX2 MTO1 TUBB8P5 ZNF626 ZNF99 OPRD1 ZNF788P ZNF665 SLC51A RP11-290L7.5
CTC-281F24.3 SIGLEC8 GABRG3 RP11-698E18.1 ZNF568 RGPD3 LRRC57 ABHD18 SERPINA13P MYO15A CTD-2516K3.3 RP11-119H12.1 CYB5R5 CRX RP11-307A17.2 OR8H3 RP5-1000K24.2 LINC00933 PDE6A ABHD1 OR5D3 ZNF383 ZNF396 ZNF677 AC009967.3
OR5D18 OR4C4P CA6 SFPQP1 KCNV1 XKR4 RBMY1A3P RP11-104C4.2 KIF6 KIR3DX1 CCNJP1 ZNF382 LRMDA OR4F17 KCP HMGB4 PCDHGA6 PIEZO1P2 RP1-92C4.1 KRTAP10-11 RANP7 MRPS17P1 OR5AC2 RAF1P1 SNX29P2
XPNPEP3 CACNG8 IGHVII-30-43 CTC-436K13.4 MGAT4C MS4A4E AC009237.5 A1BG RPL30P9 ZNF726 RP11-332E19.1 RP11-467J12.3 OR2H4P RPL37P21 BRK1P2 RP11-346K17.3 LYRM4 USP9YP35 RPS28P1 KRTAP19-11P RP11-528A4.3 ZNF850 SSX9P NDUFB2P1 RP13-577H12.3
RP11-294C11.10 CRYGGP RP11-321E2.7 GRAMD4P3 FAM90A23 CTC-320C6.1 MMS22L POLR3KP1 RP11-136I13.2 RP3-508D13.1 SLC35E3 SFXN2 TBC1D32 HYKK KRTAP19-8 AL645728.1 ZNF506 TGIF2LY TBC1D3P4 HERC2P8 AC132479.4 KCNA7 OR8S21P OR4A44P NLRP12
RP11-707M1.7 PCMTD1P1 LRRTM4 FAM90A16 OR5J2 OR6Y1 ZNF844 RP11-684B20.1 MTATP6P14 RP5-1108M17.5 INO80C RP11-15D14.1 RP11-46D6.4 RP11-485B17.10 OR5AN1 RP11-74M13.4 XKR5 ZNF829 ZBTB8B OR10Q2P BEND3P2 TCEA1P1 DPPA5P2 DNM1P46 AC083760.1
TAAR4P MTND4P3 RP11-504E21.1 HERC2P5 SLC9A4 H1-8 C15orf40 RP11-421N10.1 RP11-511B23.4 CTC-451A6.5 MTCO1P43 ZNF736P8Y METTL6 RFPL4AP7 RP11-74D3.2 GALR1 TCF23 RP11-218E15.1 RP11-285A15.1 RP5-1033K19.2 RP11-747I9.1 DPRXP7 C4orf36 DEFB121 OR7E145P
RP11-58H15.3 NOS2P3 CASP1P1 NKAP CEACAMP4 CTD-2183H9.7 UBE2WP1 CIAO2AP1 TIGD1 NIPA2P5 GOT1L1 ASPA CDY3P AC062016.1 ZNF785 CCDC122 CCNG2P1 SLC25A45 C17orf75 RBM22P2 STRC GYG2P1 GSTO2 ACBD7 KLC3
XKR9 KCNB1 PGCKA1 RP11-566K19.12 INPP5B RP11-286N22.8 MYF6 RP11-323C15.1 KRTAP10-10 ZC3H12D RILPL2 RDH13 PGAM1P1 TOMM22P5 RP3-425C14.7 ZNF445 BBS5 CATSPERG CHRNA7 OR8B12 RPL30P3 KRTAP4-3 OPRM1 RP11-144M17.1 PRAMEF11
METTL21A RP11-113D19.9 MTND2P7 KCNK6 TMEM192 LRRC2 ZNF169 GHR DCDC1 TAF8 SLC26A8 RGPD4 PRR32 PDE6B CHST6 ASB18 PABPC1P6 RP3-378P9.2 RP1-76C18.1 ZKSCAN3 OR51F1 TBPL2 HNRNPA3P13 DRAXIN OR10A5
GSDMA CCDC30 B3GALT1 IFNA21 EYS CDRT15P10 SLC22A20P HAMP RP11-153M7.3 RP4-800G7.3 ZNF713 MED15P5 NWD2 RP11-281O15.2 ZNF320 RP11-114H24.2 YWHAQP5 UBXN2A CTD-2521M24.4 SLC14A2 CRYBB2P1 RP11-561N12.8 RP11-111M22.2 RP11-986E7.2 ZNF321P
